Gene list: 2-(2-chloro-4-iodophenylamino)-N-cyclopropylmethoxy-3,4-difluorobenzamide
Species: Homo sapiens
Database: Harmonizome dataset CTD Gene-Chemical Interactions
Link: http://ctdbase.org/detail.go?type=chem&acc=C120227
Set type: chemical
Association: gene-chemical associations by manual literature curation
Measurement: association by literature curation

Genes (24):
- CD38 (CD38 molecule)
- MMP1 (matrix metallopeptidase 1)
- EDN1 (endothelin 1)
- SOCS3 (suppressor of cytokine signaling 3)
- MAPK1 (mitogen-activated protein kinase 1)
- CDH2 (cadherin 2)
- MAP2K1 (mitogen-activated protein kinase kinase 1)
- ITGAM (integrin subunit alpha M)
- RPS6KB1 (ribosomal protein S6 kinase B1)
- MCL1 (MCL1 apoptosis regulator, BCL2 family member)
- MKI67 (marker of proliferation Ki-67)
- CASP9 (caspase 9)
- AIFM1 (apoptosis inducing factor mitochondria associated 1)
- TP73 (tumor protein p73)
- MAPK3 (mitogen-activated protein kinase 3)
- AHR (aryl hydrocarbon receptor)
- EGFR (epidermal growth factor receptor)
- TP53AIP1 (tumor protein p53 regulated apoptosis inducing protein 1)
- CASP3 (caspase 3)
- CAV1 (caveolin 1)
- NPPA (natriuretic peptide A)
- PECAM1 (platelet and endothelial cell adhesion molecule 1)
- NFE2L2 (NFE2 like bZIP transcription factor 2)
- EIF4EBP1 (eukaryotic translation initiation factor 4E binding protein 1)
